kidney epithelium development
Canis lupus familiaris, Gene Ontology annotations

The process whose specific outcome is the progression of an epithelium in the kidney over time, from its formation to the mature structure. An epithelium is a tissue that covers the internal or external surfaces of an anatomical structure.

Identifier: GO:0072073
Parent terms: is a epithelium development; part of kidney development
Child terms with annotated genes: nephron epithelium development (42); renal vesicle development (8); mesonephric epithelium development (26); nephric duct development (6); metanephric epithelium development (10)
Aspect: biological process
Evidence codes: IEA electronic annotation

Genes annotated directly (1):
- KANK2 (KN motif and ankyrin repeat domains 2): involved in, IEA

Further genes annotated to more specific terms (51):
AQP1, PTPRO, POU3F3, HES5, PECAM1, EDNRA, LHX1, PAX8, GDNF, SOX9, SIX2, FOXJ1, KIF26B, WNT11, LOC489516, BMP7, LGR4, FGF1, BMP4, MYO1E, GREM1, CALB1, SALL1, SFRP1, NOTCH1,
TFAP2B, BASP1, PODXL, SMAD5, GPC3, JAG1, HEYL, WNK4, NPHS1, CD34, PKD2, SMAD6, NOG, IRX3, NOTCH2, TGFB1, SMAD7, GATA3, CRLF1, SMO, KLF15, OSR1, CER1, EDN1, HS3ST3A1,
WT1
